Mirror Movements
Homo sapiens, Enrichr library GeDiPNet 2023

Set type: genes associated with a disease
Resource: http://gedipnet.bicnirrh.res.in/

Genes (32):
- IL17RD (interleukin 17 receptor D)
- DNAL4 (dynein axonemal light chain 4)
- RAD51 (RAD51 recombinase)
- DCC (DCC netrin 1 receptor)
- TACR3 (tachykinin receptor 3)
- DUSP6 (dual specificity phosphatase 6)
- FGF17 (fibroblast growth factor 17)
- SUN2 (Sad1 and UNC84 domain containing 2)
- WDR11 (WD repeat domain 11)
- NSMF (NMDA receptor synaptonuclear signaling and neuronal migration factor)
- CEP152 (centrosomal protein 152)
- KISS1R (KISS1 receptor)
- EP300 (EP300 lysine acetyltransferase)
- HS6ST1 (heparan sulfate 6-O-sulfotransferase 1)
- CHD7 (chromodomain helicase DNA binding protein 7)
- FGF8 (fibroblast growth factor 8)
- CDH2 (cadherin 2)
- FLRT3 (fibronectin leucine rich transmembrane protein 3)
- NTN1 (netrin 1)
- PROKR2 (prokineticin receptor 2)
- SOX10 (SRY-box transcription factor 10)
- HESX1 (HESX homeobox 1)
- SPRY4 (sprouty RTK signaling antagonist 4)
- FEZF1 (FEZ family zinc finger 1)
- CCDC141 (coiled-coil domain containing 141)
- FGFR1 (fibroblast growth factor receptor 1)
- LINC01917 (long independently transcribed non-coding RNA 1917)
- KNL1 (kinetochore scaffold 1)
- CREBBP (CREB binding lysine acetyltransferase)
- ANOS1 (anosmin 1)
- SEMA3A (semaphorin 3A)
- PROK2 (prokineticin 2)
